Organism: Homo sapiens
Source: Harmonizome dataset DisGeNET Gene-Disease Associations
Set type: disease
Association: gene-disease associations curated from genetic association studies
Measurement: genetic association by data aggregation from genome-wide association and other genetic association studies

Genes (14):
DPM2 RENBP CYP2D6 KCNE3 HTR2A PIK3C2A TAF1 RYR1 ANKK1 CPT2 HTR1A LRRK2 GCH1 DRD2

Gene list: Neuroleptic Malignant Syndrome
Link: https://www.disgenet.org/browser/0/1/0/C0027849
